Organism: Canis lupus familiaris
Source: Gene Ontology annotations
Aspect: biological process
Evidence codes: IBA biological aspect of ancestor; IEA electronic annotation

Genes annotated directly (5):
- A0A8I3Q5C3: involved in, IBA
- SLC25A31 (solute carrier family 25 member 31): involved in, IBA; IEA
- SLC25A4 (solute carrier family 25 member 4): involved in, IBA; IEA
- SLC25A5 (solute carrier family 25 member 5): involved in, IBA
- SLC25A6 (solute carrier family 25 member 6): involved in, IBA

Genes annotated directly: involved in, IEA (6):
- BAD (BCL2 associated agonist of cell death)
- BCL2 (BCL2 apoptosis regulator)
- BNIP3 (BCL2 interacting protein 3)
- PMAIP1 (phorbol-12-myristate-13-acetate-induced protein 1)
- PPIF (peptidylprolyl isomerase F)
- SPG7 (SPG7 matrix AAA peptidase subunit, paraplegin)

Further genes annotated to more specific terms (19):
GSK3A, GSK3B, STPG1, A0A8I3PVH6, MPV17L, ALKBH7, SLC35F6, ATF2, A0A8I3MHY8, ZNF205, TMEM102, NAIF1, HIP1R, LOC478277, HSF4, BLOC1S2, LRRK2, BNIP3L, ACAA2

GO term: regulation of mitochondrial membrane permeability
Any process that modulates the frequency, rate or extent of the passage or uptake of molecules by the mitochondrial membrane.
Identifier: GO:0046902
Synonyms: regulation of transport across mitochondrial membrane
Parent terms: is a regulation of membrane permeability
Child terms with annotated genes: positive regulation of mitochondrial membrane permeability (14); negative regulation of mitochondrial membrane permeability (10); regulation of mitochondrial outer membrane permeabilization involved in apoptotic signaling pathway (15); regulation of mitochondrial membrane permeability involved in apoptotic process (10); regulation of mitochondrial membrane permeability involved in programmed necrotic cell death (2)
